Organism: Danio rerio
Source: Alliance of Genome Resources disease annotations
Evidence codes: IEA electronic annotation

Associated genes (1):
- pigw (phosphatidylinositol glycan anchor biosynthesis, class W): implicated via orthology, IEA based on PIGW (Hsa)

Disease: hyperphosphatasia with impaired intellectual development syndrome 5
A hyperphosphatasia with impaired intellectual development syndrome that has material basis in homozygous or compound heterozygous mutation in the PIGW gene on chromosome 17q12.
Identifier: DOID:0070432
Synonyms: glycosylphosphatidylinositol biosynthesis defect 11; GPIBD11; HPMRS5; HYPERPHOSPHATASIA WITH INTELLECTUAL DISABILITY SYNDROME 5; Hyperphosphatasia with Mental Retardation Syndrome 5; PIGW-RELATED CONDITION
Parent terms: is a hyperphosphatasia with impaired intellectual development syndrome; is a Glycosylphosphatidylinositol Deficiency
